# Annulus pulposus cell

Organism: Homo sapiens
Source: miEAA, Published cell specific mature

microRNAs (2):
hsa-miR-423-3p, hsa-miR-6799-5p
